# regulation of CD8-positive, alpha-beta cytotoxic T cell extravasation

Organism: Bos taurus
Source: Gene Ontology annotations
Aspect: biological process
Evidence codes: IEA electronic annotation

Any process that modulates the frequency, rate or extent of CD8-positive, alpha-beta cytotoxic T cell extravasation.

Genes annotated directly (1):
- RIPK3 (receptor interacting serine/threonine kinase 3): involved in, IEA

Further genes annotated to more specific terms (1):
FADD

Identifier: GO:2000452
Parent terms: is a regulation of CD8-positive, alpha-beta T cell extravasation
Regulates: regulates CD8-positive, alpha-beta cytotoxic T cell extravasation
Child terms with annotated genes: positive regulation of CD8-positive, alpha-beta cytotoxic T cell extravasation (1)
